Organism: Danio rerio
Source: Alliance of Genome Resources curated wild-type expression (part 5 of 5)
Aspect: zebrafish anatomy

Genes expressed here, continued:
- si:ch73-364h19.1: (Pharyngula:Prim-15, RNA in situ); (Pharyngula:Prim-25, RNA in situ); 3 more
- tcf7l1a (transcription factor 7 like 1a): (Pharyngula:Prim-25, RNA in situ); (Pharyngula:Prim-5, RNA in situ) PMID:19176587; 3 more
- evx1: (Segmentation:26+ somites, RNA in situ); (Pharyngula:Prim-25, RNA in situ); 6 more
- celf5a: (Segmentation:26+ somites, RNA in situ); (Pharyngula:Prim-25, RNA in situ); 3 more
- enpp2: (Pharyngula:Prim-15, RNA in situ) PMID:21971049
- rhoua: (Segmentation:20-25 somites, RNA in situ); (Pharyngula:Prim-15, RNA in situ); 3 more
- nol4lb: (Pharyngula:Prim-15, RNA in situ) PMID:26934290; (Pharyngula:Prim-5, RNA in situ) PMID:26934290
- gabra3 (gamma-aminobutyric acid type A receptor subunit alpha3): (Pharyngula:Prim-5, RNA in situ) PMID:29702678
- pdzrn3b (PDZ domain containing RING finger 3b): (Hatching:Long-pec, RNA in situ) PMID:22252497; (Pharyngula:Prim-5, RNA in situ) PMID:22252497
- tph1a: (Pharyngula:Prim-5, RNA in situ); (Segmentation:20-25 somites, RNA in situ); 1 more
- selenom: (Segmentation:20-25 somites, RNA in situ); (Pharyngula:Prim-5, RNA in situ); 1 more
- ankhb: (Larval:Day 4, RNA in situ) PMID:39311118
- ndnf: (Pharyngula:Prim-5, RNA in situ) PMID:23559552
- fignl1: (Pharyngula:Prim-5, RNA in situ) PMID:31541015; (Pharyngula:Prim-5, RNA in situ) PMID:29535193
- slc16a2: (Pharyngula:Prim-5, RNA in situ) PMID:24877564; (Pharyngula:Prim-5, RNA in situ) PMID:23161551
- skida1: (Pharyngula:Prim-5, RNA in situ); (Segmentation:20-25 somites, RNA in situ); 3 more
- wnt10b (wingless-type MMTV integration site family, member 10b): (Segmentation:26+ somites, RNA in situ); (Pharyngula:Prim-25, RNA in situ); 3 more
- alcama: (Hatching:Long-pec, immunohistochemistry) PMID:15456722; (Hatching:Long-pec, immunohistochemistry) PMID:9242415; 11 more
- kif5bb: (Adult, RT-PCR) PMID:23684767; (Pharyngula:Prim-5, RNA in situ) PMID:23684767; 2 more
- plk3: (Pharyngula:Prim-5, RNA in situ) PMID:20625580; (Hatching:Long-pec, RNA in situ) PMID:20625580
- urp1: (Adult, RNA in situ) PMID:25781313; (Adult, RT-PCR) PMID:25781313; 2 more
- slc12a2: (Pharyngula:Prim-5, RNA in situ); (Pharyngula:Prim-25, RNA in situ); 3 more
- pth1a: (Larval:Days 7-13, RNA in situ) PMID:17535885
- ghrb: (Hatching:Long-pec, RNA in situ) PMID:20230916
- tmem59l: (Pharyngula:Prim-5, RNA in situ); (Segmentation:20-25 somites, RNA in situ); 1 more
- nrp2b: (Pharyngula:Prim-25, RNA in situ); (Segmentation:20-25 somites, RNA in situ); 3 more
- ccndx: (Hatching:Long-pec, RNA in situ); (Pharyngula:Prim-25, RNA in situ); 3 more
- nes: (Adult, RNA in situ) PMID:20951776; (Hatching:Pec-fin, RNA in situ) PMID:17651502; 5 more
- nrp2a: (Larval:Day 5, RNA in situ) PMID:16732279
- pax2a: (Pharyngula:Prim-5, RNA in situ) PMID:24595292; (Segmentation:26+ somites, RNA in situ); 25 more
- nme5: (Pharyngula:Prim-5, RNA in situ); (Segmentation:20-25 somites, RNA in situ); 3 more
- reep5: (Segmentation:20-25 somites, RNA in situ); (Pharyngula:Prim-5, RNA in situ); 1 more
- adgrg1: (Hatching:Long-pec, RNA in situ) PMID:25607772
- cacna1aa: (Segmentation:26+ somites, RNA in situ); (Pharyngula:Prim-5, RNA in situ); 1 more
- foxp4: (Pharyngula:Prim-5, RNA in situ)
- rbfox3b: (Pharyngula:Prim-5, RNA in situ) PMID:26952657; (Hatching:Long-pec, RNA in situ) PMID:26952657; 1 more
- ptmab: (Hatching:Long-pec, RNA in situ) PMID:18351673; (Pharyngula:Prim-5, RNA in situ) PMID:18351673
- irf2bp2a (interferon regulatory factor 2 binding protein 2a): (Pharyngula:Prim-5, RNA in situ); (Segmentation:26+ somites, RNA in situ); 1 more
- fabp7a: (Larval:Protruding-mouth, RNA in situ); (Pharyngula:Prim-5, RNA in situ); 6 more
- cxcl14: (Pharyngula:Prim-5, RNA in situ); (Segmentation:26+ somites, RNA in situ); 1 more
- nr4a3: (Pharyngula:Prim-15, RNA in situ); (Pharyngula:Prim-25, RNA in situ); 2 more
- cirbpa: (Hatching:Long-pec, RNA in situ); (Pharyngula:Prim-25, RNA in situ)
- chrna4b: (Pharyngula:Prim-5, RNA in situ) PMID:19301390
- cux2a: (Segmentation:26+ somites, RNA in situ); (Segmentation:20-25 somites, RNA in situ); 1 more
- etv5a: (Segmentation:20-25 somites, RNA in situ); (Pharyngula:Prim-25, RNA in situ) PMID:24101720; 6 more
- ncapg2: (Pharyngula:Prim-5, RNA in situ)
- kcnb1: (Larval:Day 6, immunohistochemistry) PMID:40332468
- col4a5: (Hatching:Long-pec, RNA in situ); (Larval:Day 4, RNA in situ) PMID:17982451; 8 more
- malat1: (Pharyngula:Prim-5, RNA in situ) PMID:30248354
- scgn: (Pharyngula:Prim-5, RNA in situ) PMID:32156735; (Hatching:Long-pec, RNA in situ) PMID:32156735
- hoxa11a: (Pharyngula:High-pec, RNA in situ); (Hatching:Long-pec, RNA in situ)
- gpr22a: (Pharyngula:Prim-5, RNA in situ); (Segmentation:26+ somites, RNA in situ); 1 more
- gpm6bb: (Larval:Days 21-29, RNA in situ) PMID:16289898
- cadm4: (Pharyngula:High-pec, RNA in situ); (Pharyngula:Prim-25, RNA in situ); 7 more
- sb:cb677: (Segmentation:20-25 somites, RNA in situ); (Segmentation:26+ somites, RNA in situ); 1 more
- pax2b: (Pharyngula:Prim-5, RNA in situ) PMID:18761336
- lurap1l: (Pharyngula:Prim-15, RNA in situ); (Pharyngula:Prim-25, RNA in situ)
- rxrab: (Segmentation:26+ somites, RNA in situ); (Pharyngula:Prim-25, RNA in situ); 3 more
- lama4: (Pharyngula:Prim-5, RNA in situ) PMID:21246659; (Larval:Protruding-mouth, RNA in situ) PMID:21246659; 1 more
- ets1: (Pharyngula:Prim-5, RNA in situ)
- plcb3: (Pharyngula:High-pec, RNA in situ); (Pharyngula:Prim-15, RNA in situ); 2 more
- fmn2b: (Larval:Day 4, RNA in situ) PMID:34193512; (Hatching:Long-pec, RNA in situ) PMID:34193512
- lgmn: (Adult, RNA in situ) PMID:24747977
- unc119b: (Pharyngula:Prim-5, RNA in situ) PMID:31055152; (Pharyngula:Prim-5, RNA in situ)
- neurod1: (Larval:Protruding-mouth, RNA in situ); (Pharyngula:Prim-5, RNA in situ) PMID:29124181; 1 more
- adcyap1a (adenylate cyclase activating polypeptide 1a): (Adult, RT-PCR) PMID:31031705
- si:ch211-251b21.1: (Pharyngula:Prim-5, RNA in situ); (Pharyngula:Prim-5, RNA in situ) PMID:16888327
- cyp2p10: (Pharyngula:Prim-5, RNA in situ); (Segmentation:20-25 somites, RNA in situ); 1 more
- pgd: (Segmentation:26+ somites, RNA in situ); (Pharyngula:Prim-5, RNA in situ); 3 more
- comta: (Adult, RNA in situ) PMID:28844929; (Adult, RT-PCR) PMID:28844929
- cdc25b: (Pharyngula:Prim-15, RNA in situ); (Segmentation:26+ somites, RNA in situ); 5 more
- isl1a: (Pharyngula:Prim-5, RNA in situ) PMID:27143125; (Pharyngula:Prim-5, RNA in situ); 22 more
- khdrbs1b: (Pharyngula:Prim-5, RNA in situ); (Pharyngula:Prim-5, RNA in situ) PMID:29354154; 6 more
- hoxa13a: (Larval:Protruding-mouth, RNA in situ) PMID:21971947; (Hatching:Long-pec, RNA in situ) PMID:21971947; 2 more
- tiparp: (Pharyngula:Prim-5, RNA in situ); (Segmentation:20-25 somites, RNA in situ); 1 more
- clstn3: (Pharyngula:Prim-5, RNA in situ) PMID:25463516
- fam222aa: (Segmentation:20-25 somites, RNA in situ); (Pharyngula:Prim-25, RNA in situ); 3 more
- nptna: (Pharyngula:Prim-15, RNA in situ); (Pharyngula:Prim-5, RNA in situ); 3 more
- hoxa1a (homeobox A1a): (Pharyngula:Prim-5, RNA in situ) PMID:18167555
- glra1: (Larval:Day 5, RNA in situ) PMID:30323738; (Pharyngula:Prim-5, RNA in situ) PMID:15928085; 3 more
- esrrb: (Segmentation:26+ somites, RNA in situ); (Hatching:Long-pec, RNA in situ); 3 more
- igdcc3: (Segmentation:20-25 somites, RNA in situ); (Segmentation:26+ somites, RNA in situ); 1 more
- si:ch211-170d8.2: (Segmentation:26+ somites, RNA in situ); (Pharyngula:Prim-5, RNA in situ); 1 more
- sox4a: (Pharyngula:Prim-25, RNA in situ); (Pharyngula:Prim-15, RNA in situ); 4 more
- scn8aa: (Pharyngula:Prim-25, RNA in situ) PMID:17687633; (Larval:Protruding-mouth, RNA in situ) PMID:18729213; 5 more
- sp8b: (Pharyngula:Prim-15, RNA in situ); (Hatching:Long-pec, RNA in situ); 7 more
- si:dkey-177p2.5: (Pharyngula:Prim-5, RNA in situ); (Segmentation:20-25 somites, RNA in situ); 5 more
- atp1b3b: (Pharyngula:Prim-5, RNA in situ); (Hatching:Long-pec, RNA in situ); 6 more
- dlg1b: (Larval:Protruding-mouth, RNA in situ) PMID:15660367
- nrg2b: (Pharyngula:Prim-5, RNA in situ) PMID:18599505
- tncb: (Adult, immunohistochemistry) PMID:21443931
- coro2aa: (Pharyngula:Prim-15, RNA in situ); (Pharyngula:Prim-5, RNA in situ); 3 more
- kirrel2 (kirre like nephrin family adhesion molecule 2): (Pharyngula:Prim-25, RNA in situ); (Segmentation:20-25 somites, RNA in situ); 6 more
- lamb2: (Pharyngula:Prim-5, RNA in situ) PMID:21246659; (Hatching:Long-pec, RNA in situ) PMID:21246659; 1 more
- appa: (Pharyngula:Prim-25, RNA in situ) PMID:22275008
- odad1: (Pharyngula:Prim-5, RNA in situ); (Pharyngula:Prim-25, RNA in situ); 3 more
- nop58: (Segmentation:26+ somites, RNA in situ); (Segmentation:20-25 somites, RNA in situ); 1 more
- ntrk3a: (Larval:Day 6, RNA in situ) PMID:7781913
- epdr1: (Pharyngula:Prim-5, RNA in situ) PMID:27725766
- vamp1b: (Pharyngula:Prim-15, RNA in situ); (Pharyngula:High-pec, RNA in situ); 2 more
- hoxa4a: (Pharyngula:Prim-25, RNA in situ); (Pharyngula:Prim-15, RNA in situ); 6 more
- ccdc85al: (Segmentation:26+ somites, RNA in situ); (Segmentation:20-25 somites, RNA in situ); 2 more
- als2a: (Hatching:Long-pec, RNA in situ) PMID:30165106
- mmp14a: (Hatching:Long-pec, RNA in situ); (Pharyngula:Prim-25, RNA in situ); 2 more
- irx1b (iroquois homeobox 1b): (Pharyngula:Prim-5, RNA in situ) PMID:18055165; (Pharyngula:Prim-5, RNA in situ) PMID:16217788; 1 more
- ccnh: (Larval:Day 5, RNA in situ) PMID:17287831
- stxbp1a: (Hatching:Long-pec, RNA in situ) PMID:26963117; (Larval:Protruding-mouth, RNA in situ) PMID:26963117
- sall4: (Pharyngula:Prim-5, RNA in situ) PMID:38850245; (Pharyngula:Prim-15, RNA in situ); 5 more
- id1: (Pharyngula:Prim-25, RNA in situ); (Segmentation:20-25 somites, RNA in situ); 4 more
- pou3f3b: (Pharyngula:Prim-5, RNA in situ) PMID:1417821
- cdh7a: (Pharyngula:Prim-5, RNA in situ) PMID:16774849; (Pharyngula:Prim-5, RNA in situ) PMID:18665394
- sox11a: (Pharyngula:Prim-5, RNA in situ) PMID:19176587; (Pharyngula:High-pec, RNA in situ); 6 more
- dab1b: (Pharyngula:Prim-5, RNA in situ) PMID:22364494
- atp6ap2: (Larval:Protruding-mouth, RNA in situ); (Hatching:Long-pec, RNA in situ)
- hes4: (Pharyngula:Prim-15, RNA in situ) PMID:17287248
- rhoub: (Pharyngula:Prim-15, RNA in situ); (Pharyngula:Prim-25, RNA in situ); 3 more
- stmn2b: (Segmentation:26+ somites, RNA in situ); (Pharyngula:Prim-5, RNA in situ) PMID:19272335; 2 more
- znfl1: (Pharyngula:Prim-5, RNA in situ); (Segmentation:20-25 somites, RNA in situ); 1 more
- dnm2a (dynamin 2a): (Adult, RT-PCR) PMID:23418470
- grin2aa: (Larval:Day 5, RNA in situ) PMID:40664506
- dacha: (Hatching:Long-pec, RNA in situ) PMID:11850192; (Hatching:Pec-fin, RNA in situ) PMID:11850192
- kcnj10a: (Larval:Day 5, RNA in situ) PMID:23471908
- amotl2a: (Pharyngula:High-pec, RNA in situ); (Hatching:Long-pec, RNA in situ)
- mcama: (Pharyngula:High-pec, RNA in situ); (Hatching:Long-pec, RNA in situ)
- dnase1l4.1: (Segmentation:20-25 somites, RNA in situ); (Segmentation:26+ somites, RNA in situ); 1 more
- pla2g6: (Pharyngula:Prim-5, RNA in situ) PMID:42196263; (Hatching:Long-pec, RNA in situ) PMID:42196263; 1 more
- im:7137180: (Hatching:Long-pec, RNA in situ); (Pharyngula:High-pec, RNA in situ)
- add1: (Larval:Day 5, RNA in situ)
- sox9b: (Pharyngula:Prim-5, RNA in situ); (Segmentation:26+ somites, RNA in situ); 1 more
- nxph1: (Pharyngula:Prim-5, RNA in situ) PMID:23880144; (Pharyngula:Prim-25, RNA in situ) PMID:23880144
- atp6v0ca: (Segmentation:20-25 somites, RNA in situ); (Segmentation:26+ somites, RNA in situ); 1 more
- thraa: (Pharyngula:Prim-5, RNA in situ) PMID:24877564; (Pharyngula:Prim-15, RNA in situ) PMID:24877564; 2 more
- dscama: (Hatching:Long-pec, RNA in situ) PMID:34136475; (Pharyngula:Prim-5, RNA in situ) PMID:34136475; 2 more
- vsx1: (Segmentation:20-25 somites, RNA in situ); (Pharyngula:Prim-5, RNA in situ); 6 more
- marcksb: (Hatching:Long-pec, RNA in situ) PMID:23537994; (Pharyngula:Prim-5, RNA in situ) PMID:23537994
- canx: (Adult, RT-PCR) PMID:23873374
- drc1: (Pharyngula:Prim-15, RNA in situ); (Segmentation:20-25 somites, RNA in situ); 3 more
- slit3: (Hatching:Long-pec, RNA in situ) PMID:11161558; (Pharyngula:Prim-25, RNA in situ); 3 more
- elavl3: (Pharyngula:Prim-5, RNA in situ) PMID:27143125; (Pharyngula:Prim-5, RNA in situ) PMID:20839327; 8 more
- sfrp1a: (Pharyngula:Prim-5, RNA in situ) PMID:16504595
- mtch2: (Adult, RT-PCR) PMID:27468124
- scn1laa: (Adult, RT-PCR) PMID:16830092; (Segmentation:26+ somites, RNA in situ); 4 more
- ak4: (Segmentation:20-25 somites, RNA in situ); (Segmentation:26+ somites, RNA in situ); 1 more
- lama3: (Hatching:Long-pec, RNA in situ) PMID:21246659; (Larval:Protruding-mouth, RNA in situ) PMID:21246659; 1 more
- fgf13a: (Segmentation:26+ somites, RNA in situ); (Pharyngula:Prim-15, RNA in situ); 4 more
- gap43: (Pharyngula:Prim-5, RNA in situ) PMID:18599366; (Pharyngula:Prim-25, RNA in situ); 4 more
- slc25a24: (Pharyngula:Prim-5, RNA in situ); (Segmentation:20-25 somites, RNA in situ); 1 more
- phox2bb: (Larval:Day 4, RNA in situ) PMID:18071029; (Pharyngula:Prim-5, RNA in situ) PMID:18071029; 1 more
- cobl: (Pharyngula:Prim-5, RNA in situ) PMID:23203810; (Hatching:Long-pec, RNA in situ) PMID:23203810; 1 more
- btbd6a: (Pharyngula:Prim-5, RNA in situ) PMID:20080956
- dhrs12la: (Larval:Day 4, immunohistochemistry) PMID:31702067; (Adult, western) PMID:31702067; 2 more
- stap2a: (Segmentation:26+ somites, RNA in situ); (Pharyngula:Prim-5, RNA in situ); 1 more
- gria2a: (Larval:Protruding-mouth, RNA in situ) PMID:18224707; (Hatching:Long-pec, RNA in situ) PMID:18224707; 1 more
- ndrg4: (Pharyngula:Prim-5, RNA in situ) PMID:34665878; (Hatching:Long-pec, RNA in situ) PMID:34665878
- hoxb6a: (Segmentation:20-25 somites, RNA in situ); (Pharyngula:Prim-5, RNA in situ); 5 more
- nr2f6b (nuclear receptor subfamily 2, group F, member 6b): (Pharyngula:Prim-15, RNA in situ); (Segmentation:20-25 somites, RNA in situ); 6 more
- strbp (spermatid perinuclear RNA binding protein): (Segmentation:20-25 somites, RNA in situ); (Segmentation:26+ somites, RNA in situ); 1 more
- fsta: (Pharyngula:Prim-5, RNA in situ); (Segmentation:20-25 somites, RNA in situ); 1 more
- smad7 (SMAD family member 7): (Pharyngula:High-pec, RNA in situ); (Pharyngula:Prim-25, RNA in situ) PMID:12112463; 1 more
- foxa2: (Pharyngula:Prim-5, RNA in situ) PMID:17065172
- tshz2: (Pharyngula:Prim-5, RNA in situ) PMID:20108322; (Pharyngula:Prim-5, RNA in situ); 1 more
- pigh: (Segmentation:20-25 somites, RNA in situ); (Pharyngula:Prim-5, RNA in situ); 1 more
- her4.5: (Pharyngula:High-pec, RNA in situ); (Pharyngula:Prim-15, RNA in situ); 5 more
- tgfbr1b: (Hatching:Long-pec, RNA in situ) PMID:17911384; (Pharyngula:Prim-5, RNA in situ) PMID:17911384
- cyb5d1: (Segmentation:26+ somites, RNA in situ); (Segmentation:20-25 somites, RNA in situ); 1 more
- tsc22d1: (Pharyngula:Prim-5, RNA in situ) PMID:38850245; (Pharyngula:Prim-25, RNA in situ) PMID:38850245
- uchl1: (Pharyngula:Prim-25, RNA in situ); (Segmentation:26+ somites, RNA in situ); 5 more
- kdm5c: (Pharyngula:Prim-5, RNA in situ) PMID:17320160
- lamb4 (laminin subunit beta 4): (Pharyngula:Prim-5, RNA in situ) PMID:21246659; (Hatching:Long-pec, RNA in situ) PMID:21246659; 1 more
- aldocb: (Segmentation:26+ somites, RNA in situ); (Pharyngula:High-pec, RNA in situ); 5 more
- pkd1l2a: (Pharyngula:Prim-25, RNA in situ) PMID:28271061; (Pharyngula:Prim-5, RNA in situ) PMID:28271061; 5 more
- spag1a: (Segmentation:26+ somites, RNA in situ); (Segmentation:20-25 somites, RNA in situ); 1 more
- etv4: (Pharyngula:Prim-5, RNA in situ); (Segmentation:20-25 somites, RNA in situ); 1 more
- id:ibd3021: (Pharyngula:Prim-5, RNA in situ)
- tfap2b (transcription factor AP-2 beta): (Hatching:Long-pec, RNA in situ); (Pharyngula:Prim-25, RNA in situ); 6 more
- arhgef2a: (Pharyngula:Prim-15, RNA in situ); (Pharyngula:Prim-5, RNA in situ); 3 more
- myl9a: (Segmentation:26+ somites, RNA in situ); (Segmentation:20-25 somites, RNA in situ); 1 more
- ntrk2b (neurotrophic tyrosine kinase, receptor, type 2b): (Larval:Day 6, RNA in situ) PMID:7781913
- zic2b (zic family member 2 (odd-paired homolog, Drosophila) b): (Pharyngula:Prim-5, RNA in situ)
- pkd2: (Pharyngula:Prim-5, RNA in situ) PMID:28271061; (Hatching:Long-pec, RNA in situ) PMID:21636640
- hoxc6b: (Pharyngula:Prim-25, RNA in situ); (Segmentation:26+ somites, RNA in situ); 5 more
- dhrs3a: (Pharyngula:Prim-25, RNA in situ); (Pharyngula:Prim-5, RNA in situ); 3 more
- zgc:66483: (Adult, RT-PCR) PMID:24465396
- cyria: (Segmentation:26+ somites, RNA in situ); (Segmentation:20-25 somites, RNA in situ); 1 more
- unc119a2: (Pharyngula:Prim-5, RNA in situ) PMID:31055152
- nr2f2 (nuclear receptor subfamily 2, group F, member 2): (Segmentation:26+ somites, RNA in situ); (Pharyngula:Prim-25, RNA in situ) PMID:31114004; 6 more
- plp1b: (Larval:Protruding-mouth, RNA in situ) PMID:16839543; (Larval:Days 21-29, RNA in situ) PMID:16289898
- pdlim4: (Pharyngula:Prim-5, RNA in situ) PMID:17045553
- lrfn5a: (Segmentation:20-25 somites, RNA in situ); (Hatching:Long-pec, RNA in situ); 5 more
- cacnb4a: (Pharyngula:Prim-5, RNA in situ) PMID:19035348
- gfap: (Pharyngula:Prim-25, immunohistochemistry) PMID:20806318; (Pharyngula:Prim-5, RNA in situ) PMID:19425111; 13 more
- lgi3: (Hatching:Long-pec, RNA in situ) PMID:16014869; (Pharyngula:Prim-5, RNA in situ) PMID:16014869
- wnt8a: (Adult, RT-PCR) PMID:24465396; (Adult, RNA in situ) PMID:24465396
- hmx2 (H6 family homeobox 2): (Pharyngula:Prim-25, RNA in situ) PMID:33077489; (Pharyngula:High-pec, RNA in situ) PMID:33077489; 2 more
- b3gat1a: (Adult, RNA in situ) PMID:27086029
- ppm1e: (Hatching:Long-pec, RNA in situ) PMID:17169323
- rsph9: (Pharyngula:Prim-5, immunohistochemistry) PMID:27687975
- spata6: (Segmentation:20-25 somites, RNA in situ); (Segmentation:26+ somites, RNA in situ); 1 more
- amigo1: (Segmentation:20-25 somites, RNA in situ); (Pharyngula:Prim-5, RNA in situ); 1 more
- serinc5: (Segmentation:26+ somites, RNA in situ); (Segmentation:20-25 somites, RNA in situ); 5 more
- mir10b-1 (microRNA 10b-1): (Larval:Protruding-mouth, RNA in situ) PMID:18167555
- islr2: (Pharyngula:Prim-15, RNA in situ) PMID:19765300; (Pharyngula:Prim-5, RNA in situ) PMID:19765300
- slc1a3b (solute carrier family 1 member 3b): (Larval:Day 4, RNA in situ) PMID:39608569
- glula: (Pharyngula:High-pec, RNA in situ); (Hatching:Long-pec, RNA in situ)
- cldnk: (Larval:Day 4, RNA in situ) PMID:26538655; (Larval:Day 4, RNA in situ) PMID:20549738; 3 more
- boc: (Segmentation:20-25 somites, RNA in situ); (Pharyngula:Prim-5, RNA in situ) PMID:15776441; 6 more
- spon1b: (Adult, RNA in situ) PMID:22768035; (Pharyngula:Prim-5, RNA in situ) PMID:9441663
- sh3gl1b: (Segmentation:20-25 somites, RNA in situ); (Pharyngula:Prim-5, RNA in situ); 3 more
- cep55l: (Pharyngula:Prim-5, RNA in situ) PMID:25667221
- eml2: (Larval:Day 5, RNA in situ); (Pharyngula:Prim-5, RNA in situ); 7 more
- ahi1: (Larval:Protruding-mouth, RNA in situ) PMID:30949029
- cnga2a: (Larval:Days 7-13, immunohistochemistry) PMID:19778592
- nupr1b: (Adult, RT-PCR) PMID:20036747
- spred2b: (Adult, RNA in situ) PMID:27427471
- kif5aa: (Larval:Day 4, RNA in situ) PMID:23684767; (Hatching:Long-pec, RNA in situ) PMID:23684767; 2 more
- adgrl3.1: (Larval:Day 6, RNA in situ) PMID:22508465
- hmx3a: (Pharyngula:Prim-25, RNA in situ) PMID:33077489; (Pharyngula:Prim-25, RNA in situ); 9 more
- igfbp7: (Pharyngula:Prim-25, RNA in situ); (Segmentation:20-25 somites, RNA in situ); 5 more
- dachc (dachshund c): (Pharyngula:Prim-5, RNA in situ) PMID:11850192
- rxrgb: (Pharyngula:Prim-5, RNA in situ); (Pharyngula:Prim-5, RNA in situ) PMID:17195188; 6 more
- alcamb (activated leukocyte cell adhesion molecule b): (Pharyngula:Prim-5, RNA in situ); (Segmentation:26+ somites, RNA in situ); 3 more
- nlgn3b (neuroligin 3b): (Pharyngula:Prim-5, RNA in situ) PMID:20063411; (Hatching:Long-pec, RNA in situ) PMID:20063411
- ncaph: (Pharyngula:Prim-5, RNA in situ) PMID:19586528
- dnm1a: (Pharyngula:Prim-5, RNA in situ) PMID:37031448
- tuba1b: (Segmentation:26+ somites, RNA in situ); (Segmentation:20-25 somites, RNA in situ); 2 more
- cyp7a1: (Pharyngula:Prim-15, RNA in situ); (Pharyngula:Prim-25, RNA in situ)
- ak7b: (Pharyngula:Prim-15, RNA in situ); (Segmentation:26+ somites, RNA in situ); 3 more
- znf703: (Pharyngula:High-pec, RNA in situ); (Segmentation:20-25 somites, RNA in situ); 5 more
- slc18a3b: (Larval:Day 5, RNA in situ) PMID:24327734
- gpm6aa: (Larval:Days 21-29, RNA in situ) PMID:16289898; (Pharyngula:Prim-5, RNA in situ) PMID:16289898
- sb:cb247: (Segmentation:26+ somites, RNA in situ); (Segmentation:20-25 somites, RNA in situ); 3 more
- lratb.1: (Pharyngula:Prim-15, RNA in situ); (Pharyngula:Prim-25, RNA in situ); 5 more
- dnmt3aa: (Pharyngula:Prim-5, RNA in situ) PMID:24509247
- chst10: (Adult, RNA in situ) PMID:27086029
- hspb8: (Pharyngula:Prim-15, RNA in situ) PMID:18161059; (Pharyngula:Prim-25, RNA in situ) PMID:18161059; 3 more
- nmu: (Hatching:Long-pec, RNA in situ) PMID:26889812; (Pharyngula:Prim-5, RNA in situ) PMID:26889812
- gphna: (Hatching:Long-pec, immunohistochemistry) PMID:20843816; (Hatching:Long-pec, RNA in situ) PMID:20843816; 1 more
- tamalin: (Larval:Protruding-mouth, RNA in situ) PMID:36362204
- snx27a: (Pharyngula:Prim-5, RNA in situ) PMID:34462354; (Hatching:Long-pec, RNA in situ) PMID:34462354
- lmx1ba (LIM homeobox transcription factor 1, beta a): (Hatching:Long-pec, RNA in situ) PMID:27553035; (Pharyngula:Prim-25, RNA in situ) PMID:27553035
- cdh6: (Pharyngula:Prim-5, RNA in situ) PMID:16258934; (Pharyngula:Prim-5, RNA in situ) PMID:17294363; 2 more
- npb: (Segmentation:26+ somites, RNA in situ); (Pharyngula:Prim-5, RNA in situ); 1 more
- dab1a: (Larval:Protruding-mouth, RNA in situ) PMID:40798876; (Larval:Days 7-13, RNA in situ) PMID:40798876; 11 more
- stat3: (Juvenile:Days 30-44, immunohistochemistry) PMID:24465396; (Adult, RT-PCR) PMID:24465396; 1 more
- ptch2: (Pharyngula:Prim-5, RNA in situ) PMID:17994542; (Pharyngula:Prim-5, RNA in situ) PMID:21115611; 13 more
- irx5b: (Pharyngula:Prim-5, RNA in situ) PMID:16217788; (Hatching:Long-pec, RNA in situ) PMID:16217788
- gas5: (Hatching:Long-pec, RNA in situ) PMID:38542412; (Pharyngula:Prim-25, RNA in situ) PMID:38542412; 1 more
- id:ibd2187 (id:ibd2187): (Pharyngula:Prim-5, RNA in situ)
- pvrl2l: (Pharyngula:Prim-25, RNA in situ); (Pharyngula:Prim-15, RNA in situ)
- dnm3a: (Adult, RT-PCR) PMID:23418470
- msi1b: (Pharyngula:Prim-5, RNA in situ) PMID:22429745; (Hatching:Long-pec, immunohistochemistry) PMID:22429745
- si:dkey-222f8.3 (si:dkey-222f8.3): (Hatching:Long-pec, RNA in situ); (Pharyngula:Prim-5, RNA in situ); 5 more
- tjp1b: (Hatching:Long-pec, RNA in situ) PMID:17632043; (Larval:Day 4, RNA in situ) PMID:17632043
- sh2b2: (Hatching:Long-pec, RNA in situ) PMID:40915553
- kat2b: (Pharyngula:Prim-5, RNA in situ) PMID:30424580
- hoxb2a: (Segmentation:26+ somites, RNA in situ); (Pharyngula:High-pec, RNA in situ); 4 more
- cd59a: (Larval:Protruding-mouth, RNA in situ) PMID:35748863
- pou4f1: (Pharyngula:Prim-5, RNA in situ) PMID:25179866
- nsfa: (Pharyngula:Prim-15, RNA in situ) PMID:16581508; (Hatching:Long-pec, RNA in situ) PMID:16581508
- fam49al: (Segmentation:20-25 somites, RNA in situ); (Pharyngula:Prim-5, RNA in situ); 1 more
- lama1 (laminin subunit alpha 1): (Larval:Protruding-mouth, RNA in situ) PMID:21246659; (Pharyngula:Prim-5, RNA in situ) PMID:21246659; 2 more
- tor1: (Adult, immunohistochemistry) PMID:23028827
- snap25a: (Pharyngula:Prim-25, RNA in situ)
- fabp3: (Pharyngula:Prim-5, RNA in situ) PMID:17480210; (Hatching:Long-pec, RNA in situ) PMID:17480210; 1 more
- egr2b: (Pharyngula:Prim-5, RNA in situ) PMID:41837557
- dhfr: (Adult, RT-PCR) PMID:18056255
- tnfa: (Larval:Days 7-13, RT-PCR) PMID:32078678
- selenoh: (Segmentation:20-25 somites, RNA in situ); (Segmentation:26+ somites, RNA in situ); 1 more
- lrrc4.1: (Segmentation:20-25 somites, RNA in situ); (Pharyngula:Prim-25, RNA in situ); 3 more
- prune2: (Pharyngula:Prim-25, RNA in situ) PMID:28300657; (Pharyngula:Prim-5, RNA in situ) PMID:28300657
- hk2 (hexokinase 2): (Pharyngula:Prim-5, RNA in situ) PMID:29913146
- ncam1a (neural cell adhesion molecule 1a): (Pharyngula:Prim-5, immunohistochemistry) PMID:21890892; (Pharyngula:Prim-25, immunohistochemistry) PMID:21890892; 1 more
- wu:fb16e05: (Pharyngula:Prim-25, RNA in situ)
- foxm1: (Pharyngula:Prim-25, RNA in situ) PMID:39761737; (Pharyngula:Prim-5, RNA in situ) PMID:39761737
- grna: (Pharyngula:Prim-5, RNA in situ) PMID:20946666; (Pharyngula:Prim-5, immunohistochemistry) PMID:20946666
- scn1lab: (Adult, RT-PCR) PMID:16830092; (Pharyngula:Prim-5, RNA in situ) PMID:16615064; 1 more
- tafa3b: (Pharyngula:Prim-5, RNA in situ) PMID:29339520
- zmynd10: (Pharyngula:Prim-5, RNA in situ); (Segmentation:26+ somites, RNA in situ); 3 more
- dnaaf4: (Pharyngula:Prim-5, RNA in situ) PMID:23650548; (Pharyngula:Prim-5, RNA in situ); 4 more
- nherf1a: (Segmentation:20-25 somites, RNA in situ); (Pharyngula:Prim-5, RNA in situ); 1 more
- cfl1: (Larval:Protruding-mouth, RNA in situ); (Pharyngula:Prim-25, RNA in situ); 1 more
- nap1l1: (Pharyngula:Prim-15, RNA in situ); (Pharyngula:Prim-25, RNA in situ)
- nlgn3a: (Pharyngula:Prim-5, RNA in situ) PMID:20063411
- carmil3: (Larval:Protruding-mouth, RNA in situ) PMID:26426389
- nr2f5: (Pharyngula:Prim-15, RNA in situ); (Pharyngula:Prim-25, RNA in situ); 3 more
- olig4: (Pharyngula:Prim-5, RNA in situ) PMID:19425111
- mybl2b: (Pharyngula:Prim-5, RNA in situ) PMID:38850245; (Pharyngula:Prim-25, RNA in situ) PMID:38850245
- si:dkey-239d21.1 (si:dkey-239d21.1): (Segmentation:26+ somites, RNA in situ); (Pharyngula:Prim-15, RNA in situ); 5 more

Further genes annotated to more specific terms (46):
dpy19l1l, lhx5, wu:fb81g07, dao.2, adamts14, gfra1b, oprd1b, sspo, xgb, evx2, cc2d1a, kcng4b, abhd12, gabra2a, bcan, dnaaf3, gria1b, mdga1, inab, optc, sulf1, s100b, clu, pdlim5a, drgx,
vldlr, arl13b, wif1, sim1a, slc17a7a, tln1, oprk1, rap1b, col2a1a, s100t, cep290, septin15, auts2b, mdga2a, sypb, lhx4, cep70, wu:fq39c09, igsf21b, nlgn4xa, skor2

Structure: spinal cord
Identifier: ZFA:0000075
Synonyms: medulla spinalis
Parent terms: is a anatomical entity; is a cavitated compound organ; part of central nervous system
Child terms with annotated genes: dorsal funiculus (2); lateral funiculus (2); ventral funiculus (5); dorsal horn spinal cord (7); ventral horn spinal cord (6); spinal cord interneuron (88); floor plate spinal cord region (35); central canal (19); lateral wall spinal cord (1); roof plate spinal cord region (7); spinal neuromere (1); spinal nerve root (6)
